GO term: dopachrome isomerase activity
Species: Caenorhabditis elegans
Database: Gene Ontology annotations
Description: Catalysis of the reaction: L-dopachrome = 5,6-dihydroxyindole-2-carboxylate.
Identifier: GO:0004167
Synonyms: dopachrome delta-isomerase activity
Parent terms: is a intramolecular oxidoreductase activity, transposing C=C bonds
Aspect: molecular function
Evidence codes: IDA direct assay; IEA electronic annotation

Genes annotated directly (2):
- mif-1 (L-dopachrome isomerase): enables, IEA
- tyr-2 (ShKT domain-containing protein): enables, IDA PMID:20520707
